Ullrich congenital muscular dystrophy 1C
Homo sapiens, Alliance of Genome Resources disease annotations

An Ullrich congenital muscular dystrophy characterized by generalized muscle weakness and striking hypermobility of distal joints in conjunction with variable contractures of more proximal joints and normal intelligence that has material basis in homozygous or heterozygous mutation in the COL6A3 gene on chromosome 2q37.

Identifier: DOID:0060943
Synonyms: UCMD1C
Parent terms: is a Ullrich congenital muscular dystrophy
Evidence codes: IAGP association of genotype and phenotype

Associated genes (1):
- COL6A3 (collagen type VI alpha 3 chain): implicated, IAGP
